# hyperphosphatasia with impaired intellectual development syndrome 3

Organism: Caenorhabditis elegans
Source: Alliance of Genome Resources disease annotations
Evidence codes: IEA electronic annotation

A hyperphosphatasia with impaired intellectual development syndrome that has material basis in homozygous or compound heterozygous mutation in the PGAP2 gene on chromosome 11p15.

Associated genes (4):
- pgap-2 (Post-GPI attachment to proteins factor 2): implicated via orthology, IEA based on PGAP2 (Hsa)
- T23B12.5 (Post-GPI attachment to proteins factor 2): implicated via orthology, IEA based on PGAP2 (Hsa)
- Y38F1A.8 (Serpentine Receptor, class T): implicated via orthology, IEA based on PGAP2 (Hsa)
- ZK185.4 (Frag1/DRAM/Sfk1): implicated via orthology, IEA based on PGAP2 (Hsa)

Identifier: DOID:0070435
Synonyms: GLYCOSYLPHOSPHATIDYLINOSITOL BIOSYNTHESIS DEFECT 8; GPIBD8; HPMRS3; HYPERPHOSPHATASIA WITH INTELLECTUAL DISABILITY SYNDROME 3; Hyperphosphatasia with Mental Retardation Syndrome 3; MENTAL RETARDATION, AUTOSOMAL RECESSIVE 17
Parent terms: is a hyperphosphatasia with impaired intellectual development syndrome
